Set: coronary artery vasospasm
Species: Homo sapiens
Database: Harmonizome dataset DISEASES Text-mining Gene-Disease Association Evidence Scores
Set type: disease
Association: gene-disease associations from automated text-mining of biomedical literature
Measurement: association by text-mining

Genes (70):
- ABCC9 (ATP binding cassette subfamily C member 9)
- EDN1 (endothelin 1)
- MGAM (maltase-glucoamylase)
- SAR1A (secretion associated Ras related GTPase 1A)
- NOS3 (nitric oxide synthase 3)
- RAP2B (RAP2B, member of RAS oncogene family)
- FAT1 (FAT atypical cadherin 1)
- RAB1B (RAB1B, member RAS oncogene family)
- TNNT2 (troponin T2, cardiac type)
- ARF3 (ARF GTPase 3)
- PTCRA (pre T cell antigen receptor alpha)
- PTGDS (prostaglandin D2 synthase)
- KCNJ8 (potassium inwardly rectifying channel subfamily J member 8)
- TNNI3 (troponin I3, cardiac type)
- KNG1 (kininogen 1)
- KCNMA1 (potassium calcium-activated channel subfamily M alpha 1)
- PPBP (pro-platelet basic protein)
- IGLV2-8 (immunoglobulin lambda variable 2-8)
- CRP (C-reactive protein)
- HTR1B (5-hydroxytryptamine receptor 1B)
- ABCC8 (ATP binding cassette subfamily C member 8)
- IGLV3-9 (immunoglobulin lambda variable 3-9)
- PPP1R12A (protein phosphatase 1 regulatory subunit 12A)
- EDNRA (endothelin receptor type A)
- PGF (placental growth factor)
- MED29 (mediator complex subunit 29)
- TAC1 (tachykinin precursor 1)
- APOA2 (apolipoprotein A2)
- KCNJ12 (potassium inwardly rectifying channel subfamily J member 12)
- CTH (cystathionine gamma-lyase)
- ROCK2 (Rho associated coiled-coil containing protein kinase 2)
- PTGIS (prostaglandin I2 synthase)
- TXNL1 (thioredoxin like 1)
- HTR3A (5-hydroxytryptamine receptor 3A)
- TRPA1 (transient receptor potential cation channel subfamily A member 1)
- SGCG (sarcoglycan gamma)
- NPR1 (natriuretic peptide receptor 1)
- GUCY2C (guanylate cyclase 2C)
- TIMP4 (TIMP metallopeptidase inhibitor 4)
- SLC8A1 (solute carrier family 8 member A1)
- ROCK1P1 (Rho associated coiled-coil containing protein kinase 1 pseudogene 1)
- TBXA2R (thromboxane A2 receptor)
- HTRA2 (HtrA serine peptidase 2)
- ROCK1 (Rho associated coiled-coil containing protein kinase 1)
- STARD8 (StAR related lipid transfer domain containing 8)
- NME1-NME2 (NME1-NME2 readthrough)
- TBXAS1 (thromboxane A synthase 1)
- NMU (neuromedin U)
- DUOX1 (dual oxidase 1)
- DUOX2 (dual oxidase 2)
- RDX (radixin)
- MYLK (myosin light chain kinase)
- MDH2 (malate dehydrogenase 2)
- NME2 (NME/NM23 nucleoside diphosphate kinase 2)
- PTGIR (prostaglandin I2 receptor)
- MDH1 (malate dehydrogenase 1)
- TAGLN (transgelin)
- MSN (moesin)
- NR1I2 (nuclear receptor subfamily 1 group I member 2)
- RPE65 (retinoid isomerohydrolase RPE65)
- CYBA (cytochrome b-245 alpha chain)
- LDB3 (LIM domain binding 3)
- HRH1 (histamine receptor H1)
- PYY (peptide YY)
- OLR1 (oxidized low density lipoprotein receptor 1)
- MYH11 (myosin heavy chain 11)
- PLA2G7 (phospholipase A2 group VII)
- LPA (lipoprotein(a))
- CD63 (CD63 molecule)
- IRF1 (interferon regulatory factor 1)
